# cannabidiol

Organism: Homo sapiens
Source: DSigDB
Evidence: text mining of abstracts

Genes named with it (22):
- ABCA1 (ATP binding cassette subfamily A member 1): PMID 24398069, 24304686, 22198381, 22580290, 21144973
- BDNF-AS (BDNF antisense RNA): PMID 19939866, 20002102, 22979992, 23085269, 20128798, 22083592
- CASP3 (caspase 3): PMID 23893294, 22231745, 20645411, 22163000, 22110202, 21930120
- CBL (Cbl proto-oncogene): PMID 22163051, 24288245, 23108553, 22971837, 22231745, 20645411
- CDT1 (chromatin licensing and DNA replication factor 1): PMID 22129319, 23933222, 22814029, 22814029, 22814029, 24058883
- CNR1 (cannabinoid receptor 1): PMID 22716133, 23643693, 21975813, 21513772, 23791616, 20565726
- CNR2 (cannabinoid receptor 2): PMID 22706678, 21172406, 22448595, 22007164, 24309936, 24117398
- CYGB (cytoglobin): PMID 22166891, 21704641, 21356216, 22430005, 20117100
- CYP2C8 (cytochrome P450 family 2 subfamily C member 8): PMID 23811569, 23811569, 22166891, 21704641, 21704641, 21704641
- FAAH (fatty acid amide hydrolase): PMID 21175589, 23298518, 22627170, 22625422, 21175579
- GPR18 (G protein-coupled receptor 18): PMID 22831390, 23104136, 22834922, 24431468, 24427137, 23461720
- GPR55 (G protein-coupled receptor 55): PMID 21726355, 21726355, 22831390, 24304686, 20298715, 23108553
- HTR4 (5-hydroxytryptamine receptor 4): PMID 21667074, 21148020, 20621717, 20621717, 20457188, 20457188
- IL6 (interleukin 6): PMID 22850623, 19900555, 19910459, 21492165, 23892791
- ISYNA1 (inositol-3-phosphate synthase 1): PMID 21674569, 22860209, 21930120, 22877651, 21362471, 23721741
- MTR (5-methyltetrahydrofolate-homocysteine methyltransferase): PMID 22973422, 22509985, 22509986, 22080198, 24115748, 21094240
- OPN1LW (opsin 1, long wave sensitive): PMID 21654550, 24457847, 19896326, 24420962, 21220494, 22285315
- PRDX2 (peroxiredoxin 2): PMID 22716133, 23369055, 20298715, 23369054, 23185387
- TNF (tumor necrosis factor): PMID 21654550, 21244691, 22850623, 19900555, 21745190, 23892791
- TRPV2 (transient receptor potential cation channel subfamily V member 2): PMID 20546877, 23079154, 24293211, 24641282, 23185387, 21175579
- VTRNA1-1 (vault RNA 1-1): PMID 20942863, 23108553, 24076186, 21483776, 20592049, 21745190
- WASF2 (WASP family member 2): PMID 22716160, 21677094, 23954944, 24457847, 24606496, 19896326
